Organism: Homo sapiens
Source: Enrichr library ProteomicsDB 2020
Set type: proteins with high abundance in a cell line or tissue by mass spectrometry
Resource: https://www.proteomicsdb.org/

Genes (408):
AARSD1, ABAT, ABCB1, ABHD10, ABI2, ABRACL, ACAT1, ACP1, ACP6, ACTL6A, ADAT1, ADI1, AEBP2, AKAP1, ALDH18A1, ALDH1A2, ALDH6A1, ALDOC, ALG9, ALKBH2, ALYREF, ANKRD35, ANKRD54, ANP32A, ANP32B,
ANP32E, AP1AR, APBB1, APEX1, ARG2, ARHGAP39, ARHGAP5, ARK2N, ARL15, ARL2BP, ARNT, AS3MT, ATF2, ATN1, ATP11C, ATP5ME, ATPAF1, B3GALT6, BARD1, BCL9, BNIP3, BOD1, BOLA1, BPHL, BRD7,
BRMS1L, BZW2, C9orf40, CADM1, CAND2, CASK, CASZ1, CBFA2T2, CBS, CCDC33, CCDC43, CCDC85C, CCDC88A, CDK8, CEP112, CEP78, CHCHD10, CHD1L, CHD6, CHN1, CIAPIN1, CISD1, CLGN, CLNS1A, CMTM4,
CNNM3, CNOT4, COPS2, COX17, CSPP1, CTIF, CUEDC2, CXXC1, DACH1, DCAF16, DCAF7, DCTPP1, DFFA, DHX40, DIS3, DLG1, DLG3, DNAJC12, DOCK9, DPYSL5, DUSP12, DYNC1I1, DYNC1LI2, DYNC2H1, EBAG9,
ECI2, ELMOD2, EMD, EPB41, EPB41L2, EPC1, ERC1, ERCC1, ESD, EVI5, FAAP100, FABP5, FADS1, FAM168A, FAM50A, FAU, FBXO45, FCER1G, FEZ2, FKBP1A, FKBP4, FNTB, FOXP1, FRAS1, FSD1,
FSD1L, FSTL1, G6PC3, GAA, GAB1, GABARAPL1, GCA, GCFC2, GEMIN2, GINS2, GOLIM4, GOLPH3L, GOT2, GPC4, GPR180, GPSM1, GRPEL1, GSTM2, GTF2H4, GTF3C2, GTPBP8, GYG1, GZF1, H1-10, HDAC8,
HDDC2, HECA, HEXIM2, HINT1, HMBOX1, HMGB2, HNRNPLL, HOOK1, HPDL, HPRT1, IFITM3, IFT140, IFT172, IFT20, IFT57, ITFG2, ITGB8, ITPKA, ITSN1, JADE3, KATNB1, KBTBD11, KCTD12, KDM3A, KDM5C,
KDM6A, KLHL11, KLHL22, L3MBTL3, LAMTOR3, LARP6, LCLAT1, LDHA, LDHB, LGALSL, LMTK2, LRRC1, LTA4H, LYSMD1, LYST, MACROD1, MANSC1, MAP2K6, MAP3K2, MAP7D2, MCL1, MDH1, MED10, MED16, METTL2A,
METTL3, METTL9, MIF, MIX23, MKNK1, MLXIP, MMAB, MMACHC, MOV10, MPZL1, MRPL33, MRPL42, MSI1, MSRB3, MT-ND6, MTX3, MYC, MZT1, MZT2B, NANP, NARF, NAXE, NCS1, NDEL1, NDUFA8,
NDUFAF1, NEBL, NEO1, NFATC3, NPEPL1, NRP2, NTAN1, NUDT15, NUP43, NUTF2, OGDHL, OSBPL1A, OTUD5, OTUD7B, OXR1, P4HA1, P4HTM, PAICS, PAN2, PANK1, PARP16, PATZ1, PBX2, PCBP1, PDE4D,
PDXP, PEBP1, PEX5, PFAS, PFDN5, PFDN6, PFKFB4, PFN2, PGK1, PGM5, PHB1, PHF10, PHF12, PHF21A, PHGDH, PHKG2, PI4K2B, PIBF1, PIEZO1, PIR, PLEKHG4, PLOD2, PLXNA1, PLXNA2, PM20D2,
PNPLA2, PNPLA8, PODXL2, POGK, POLI, POLL, POLR1D, POLR3E, PPAT, PPM1E, PPM1L, PPP1CC, PRDX4, PRKAB2, PRMT5, PSAT1, PTRHD1, PXMP2, PYCR1, QSOX2, RAB28, RAD23B, RANGRF, RBFOX2, RCCD1,
REST, RGL2, RILPL1, RPAP2, RPL24, RPL26, RPL35, RPL6, RPP25, RPS4X, RPUSD2, RSAD1, RUFY3, SCML2, SDC2, SELENBP1, SENP2, SEPSECS, SEPTIN3, SETX, SFR1, SFT2D3, SFXN4, SH2B1, SHMT2,
SIK2, SIRAL2, SIX5, SKP2, SLC39A10, SLC39A8, SLIRP, SMAD4, SMUG1, SMYD3, SNRPD2, SNX14, SP2, SPICE1, SREBF2, STARD13, STMN1, STMN2, STX16, STXBP1, SUCLA2, SUPT7L, SV2A, TADA1, TAF1C,
TAF6L, TARS2, TBC1D4, TBL1X, TBL1XR1, TBX3, TCEA3, TFDP1, TGFBR1, THAP11, TIMM22, TLE1, TM9SF4, TMEM161A, TMEM168, TMT1A, TMX4, TNRC6C, TOMM34, TPCN1, TPI1, TPP1, TRAM2, TRERF1, TTC21B,
TTC28, TTC5, TTLL12, TXNRD2, UBE2K, UBE2O, UBQLN2, UBXN7, UCHL1, UCHL3, UNG, UPRT, USP40, VGLL4, VMA21, VPS8, WASH6P, WDR54, WNK2, XIRP2, XXYLT1, YEATS2, ZBTB2, ZBTB40, ZNF219,
ZNF24, ZNF316, ZNF503, ZNF516, ZNF574, ZNF644, ZNF768, ZNF773

Set: Colon Colo 320DM PDB:200083 Colo 320DM CRC65
